increased circulating parathyroid hormone level
Rattus norvegicus, Rat Genome Database, Mammalian Phenotype annotations

greater blood concentration of the hormone that regulates and maintains intracellular calcium levels in the body

Identifier: MP:0002904
Synonyms: increased circulating level of parathyroid hormone; increased circulating PTH level
Parent terms: is a abnormal circulating parathyroid hormone level; is a increased circulating hormone level

Genes whose perturbation gives this phenotype (2):
- Cyp27b1 (cytochrome P450, family 27, subfamily b, polypeptide 1): PMID:32231239
- Vdr (vitamin D receptor): PMID:32231239
